# Yellow Fever

Organism: Homo sapiens
Source: Harmonizome dataset DisGeNET Gene-Disease Associations
Set type: disease
Association: gene-disease associations curated from genetic association studies
Measurement: genetic association by data aggregation from genome-wide association and other genetic association studies

A viral infectious disease that results_in infection, has_material_basis_in Yellow fever virus, which is transmitted_by Aedes, transmitted_by Haemagogus, or transmitted_by Sabethes species of mosquitoes. The infection has_symptom fever, has_symptom muscle pain, has_symptom backache, has_symptom headache, has_symptom shivers, has_symptom loss of appetite, has_symptom jaundice, and has_symptom bleeding from the mouth, nose, eyes or stomach leading to vomitus containing blood. (Human Disease Ontology, DOID_9682)

Genes (24):
AMACR, BACE1, CRP, CYP20A1, DDOST, EMC3, F10, FCGR3A, FCGR3B, GLS, GPT, GYPC, IFNAR1, IFNG, IL10, IL1RN, IL6, MAP2K1, MRC1, RAF1, RPL19, TFPI, TRIM56, TRPA1

Link: https://www.disgenet.org/browser/0/1/0/C0043395
